formation of cytoplasmic translation initiation complex
Homo sapiens, Gene Ontology annotations

Joining of the large ribosomal subunit with the translation preinitiation complex, with release of IF2/eIF2 and IF3/eIF3 or IF5B/eIF5B. This leaves the functional ribosome at the AUG, with the methionyl/formyl-methionyl-tRNA positioned at the P site.

Identifier: GO:0001732
Synonyms: cytoplasmic translation initiation complex assembly
Parent terms: is a protein-RNA complex assembly; part of cytoplasmic translational initiation
Aspect: biological process
Evidence codes: IBA biological aspect of ancestor; IDA direct assay; IEA electronic annotation; NAS non-traceable author statement

Genes annotated directly (15):
- EIF3A (eukaryotic translation initiation factor 3 subunit A): involved in, NAS PMID:16920360; IDA PMID:17581632; IBA; IEA
- EIF3B (eukaryotic translation initiation factor 3 subunit B): involved in, NAS PMID:16920360; IEA
- EIF3C (eukaryotic translation initiation factor 3 subunit C): involved in, NAS PMID:16920360; IEA
- EIF3CL (eukaryotic translation initiation factor 3 subunit C like): involved in, IEA
- EIF3D (eukaryotic translation initiation factor 3 subunit D): involved in, NAS PMID:16920360; IDA PMID:24092755; IEA
- EIF3E (eukaryotic translation initiation factor 3 subunit E): involved in, NAS PMID:16920360; IEA
- EIF3F (eukaryotic translation initiation factor 3 subunit F): involved in, NAS PMID:16920360; IEA
- EIF3G (eukaryotic translation initiation factor 3 subunit G): involved in, NAS PMID:16920360; IEA
- EIF3H (eukaryotic translation initiation factor 3 subunit H): involved in, NAS PMID:16920360; IEA
- EIF3I (eukaryotic translation initiation factor 3 subunit I): involved in, NAS PMID:16920360; IEA
- EIF3J (eukaryotic translation initiation factor 3 subunit J): involved in, NAS PMID:16920360; IEA
- EIF3K (eukaryotic translation initiation factor 3 subunit K): involved in, NAS PMID:16920360; IEA
- EIF3L (eukaryotic translation initiation factor 3 subunit L): involved in, NAS PMID:16920360; IEA
- EIF3M (eukaryotic translation initiation factor 3 subunit M): involved in, NAS PMID:16920360; IEA
- EIF5 (eukaryotic translation initiation factor 5): involved in, IBA

Complexes and other annotated entities (1):
- Eukaryotic translation initiation factor 3 complex: involved in, NAS PMID:16920360
